Organism: Homo sapiens
Source: Human Phenotype Ontology gene annotations

Genes with this phenotype in their diseases (13):
- APC2 (APC regulator of Wnt signaling pathway 2): Sotos syndrome (ORPHA:821, very rare)
- ERMARD (ER membrane associated RNA degradation): 6q terminal deletion syndrome (ORPHA:75857, occasional)
- PQBP1 (polyglutamine binding protein 1): Renpenning syndrome (OMIM:309500)
- DKC1 (dyskerin pseudouridine synthase 1): dyskeratosis congenita, X-linked (OMIM:305000)
- NSD1 (nuclear receptor binding SET domain protein 1): Sotos syndrome (ORPHA:821, very rare)
- CENPT (centromere protein T): short stature and microcephaly with genital anomalies (OMIM:618702, 1/1)
- CTCF (CCCTC-binding factor): CTCF-related neurodevelopmental disorder (ORPHA:363611, occasional)
- FERMT1 (FERM domain containing kindlin 1): Kindler epidermolysis bullosa (ORPHA:2908, frequent); Kindler syndrome (OMIM:173650, 1/11)
- EIF4A2 (eukaryotic translation initiation factor 4A2): neurodevelopmental disorder with hypotonia and speech delay, with or without seizures (OMIM:620455, 1/1)
- KDM6B (lysine demethylase 6B): neurodevelopmental disorder with coarse facies and mild distal skeletal abnormalities (OMIM:618505, 1/6)
- SIN3A (SIN3 transcription regulator family member A): chromosome 15q24 deletion syndrome (OMIM:613406, 2/11)
- MARK2 (microtubule affinity regulating kinase 2): autosomal dominant intellectual developmental disorder 76 (OMIM:621285, 1/26)
- UBR5 (ubiquitin protein ligase E3 component n-recognin 5): neurodevelopmental disorder with speech delay and behavioral abnormalities (OMIM:621372, 1/1)

Genes in whose patients this phenotype was looked for and not seen (2):
- KDM6A (lysine demethylase 6A): Kabuki syndrome 1 (OMIM:147920, 0/1)
- KMT2D (lysine methyltransferase 2D): Kabuki syndrome 1 (OMIM:147920, 0/1)

Phenotype: Phimosis
The male foreskin cannot be fully retracted from the head of the penis.
Identifier: HP:0001741
Parent terms: is a Abnormal preputium morphology
